Disease: Renpenning syndrome
Species: Homo sapiens
Database: Rat Genome Database disease ontology annotations
Description: An intellectual disability that is characterized by small head size (microcephaly), long narrow face, short stature, small testes, and intellectual deficit which follows X-linked inheritance and presents most often in males.
Identifier: DOID:0060179
Synonyms: Golabi-Ito-Hall syndrome; Hamel Cerebropalatocardiac Syndrome; MRX55; MRXS3; MRXS8; Porteous Syndrome
Parent terms: is a syndromic X-linked intellectual disability; is a X-linked recessive disease; is a cerebral palsy
Evidence codes: EXP inferred from experiment; IAGP association of genotype and phenotype; ISS sequence or structural similarity

Genes annotated directly (1):
- PQBP1 (polyglutamine binding protein 1): EXP from CTD PMID:15024694; IAGP from ClinVar; IAGP from OMIM; 9 more
